microRNA set: RP11-347C12.10
Species: Homo sapiens
Database: miEAA, NPInter precursor

microRNAs (3):
hsa-mir-6807, hsa-mir-181d, hsa-mir-181c
